Secretin receptor (SCT)
Therapeutic Target Database, successful target

Gene: SCT
Synonyms: SCTR; SCT-R; SCT
Class: GPCR secretin
Function: This is a receptor for secretin. The activity of this receptor is mediated by G proteins which activate adenylyl cyclase.

Drugs by highest clinical status
Approved: Secretin (binder)
